Organism: Homo sapiens
Source: ChEA3, ReMap ChIP-seq library
Content: genes near the strongest ChIP-seq peaks of the factor, merged over experiments

Putative targets (1454):
LINC01977, FBXL16, CBX8, METRN, ANTKMT, WDR24, JMJD8, CBX4, HAGHL, CCDC78, STUB1, CIRBP, CIRBP-AS1, MIDN, RHBDL1, JUNB, FAM174C, APC2, RHOT2, PRDX2, MIR5684, ATP5F1D, MROH6, PER1, LINC01962,
RNASEH2A, BAHCC1, RPS15, MIR4740, ISOC2, TRIM7, NAPRT, CBARP, VAMP2, MIR6883, C19orf25, ICAM5, HOXB8, CDKN1C, NEK8, HOXB6, HOXB3, TLCD1, MIR661, ICAM4, SNORD4B, SNORD42A, SNORD4A, GSDMD, KLHL17,
NOC2L, KLF16, CIAO3, WDR90, CCDC85B, GP1BB, BCOR, SNORD42B, SDF2L1, LTBP4, MIR301B, FIBP, ZIC2, ZNF628, PLEKHN1, MIR130B, VGF, FOXH1, RPL23A, PPP1R16A, FOSL1, PSD, MAFG, MILIP, FAAP20,
MIR4653, SSBP4, KCNH2, RAB34, LBX2, LBX2-AS1, SNORD118, KIFC2, FBXL15, ZFTRAF1, TMEM107, SLC67A1, PCGF1, ZIC5, GPT, SIRT7, EFNA2, CUEDC2, PLEC, PNPLA2, TRIM41, MIR4638, MIR4726, SHISA7, SAMD11,
MLLT6, AP1S1, ICAM1, SLC33A2, HOXB9, FGFRL1, SNORA52, HES4, IER2, STX10, PIDD1, PERM1, TLX2, RPLP2, ISG15, CRACR2B, PCYT2, CCDC116, HOXB5, ARID3A, MIR146B, HES7, BORCS6, MIR4734, NOS3,
ANKRD13B, TIGD5, GATA2-AS1, HOXB-AS4, CD7, SLC67A1-AS, KISS1R, CD151, GATA2, CDT1, FLAD1, PIEZO1, GIT1, SECTM1, CISD3, MLLT10, CCDC106, GREP1, EEF1D, NPB, PPFIA3, TOR4A, LENEP, SLC17A7, C19orf73,
SEPTIN5, NRARP, BHLHE40-AS1, CTSW, GPAA1, SKIDA1, RNA5SP440, MCRIP2, NAT14, PKMYT1, ZBTB7B, MIR6847, REEP6, PCSK4, YDJC, PYCR1, EXOSC4, METTL26, ZNF581, BHLHE40, ZNF580, R3HDM4, PROCA1, REXO1, MIR4258,
PPIL2, RN7SKP175, CCDC142, SLC16A3, SYNGR3, TTC31, TBX1, CKS1B, RHOF, KAZALD1, SHC1, MIR196A1, ZC3H3, LINC01089, SETD1B, BBC3, MINCR, KCNQ1DN, RECQL4, ACTG1, LRRC14, TPGS1, MIR3188, HOXB7, LINC01970,
HES1, JUND, CLDN9, EFNA3, TRAF4, CCDC9, GFER, NOXO1, PTMA, NAT16, MYADML2, SNORA70, LRRC25, ALYREF, ZNF598, CCDC183, NPW, ALDH16A1, ALOXE3, TANGO2, ARVCF, POLR2L, PIH1D1, RABL6, MIR6787,
ANAPC11, TSPAN4, TMEM141, CYC1, TMEM250, LINC02288, HOXB4, ZNF784, SLC25A22, MIR10A, GFY, CCDC183-AS1, DBP, ATP5ME, PTH2, LIN7B, CCDC57, ACTB, SLC34A1, AGRN, CBX2, MAP2K7, PANO1, ZGLP1, ZNF213-AS1,
MYL5, SSC5D, DQX1, PAQR4, APRT, PRRT2, TONSL, SLC26A1, FSCN1, ACAP3, PUSL1, TNFRSF12A, IFITM3, ENTPD2, LRRC8E, RN7SL219P, SLC49A3, EFEMP2, ASIC4, ZNF696, ZFP36, MIR4530, RNA5SP463, HSD17B1, DNAAF3,
HOXC-AS2, TRABD, CLDN6, MIR6727, CCND1, HOXC9, ABHD17A, HSF4, HOXC-AS1, TMEM198, KDM6B, MIR212, CHPF, MAZ, CA11, RPL10, MIR132, SP9, LINC00963, NAB2, SELENOO, H2BC8, TMEM88, IRF2BPL, H2AC8,
MIR1244-1, FSCN2, SAPCD2, PLEKHG2, NEMP1, SYT5, ISYNA1, HIC1, MIR4736, MRGBP, HTRA2, PAGR1, MIR196A2, TRADD, MIR3190, FKBP2, U2AF2, NOL3, WFIKKN1, AUP1, MRPL53, PYCR3, HOXC6, FBXL8, PPP1R14B,
GLI4, CNN2, C10orf95-AS1, CDK5, TAFAZZIN, RNU6-2, TNNI3, HRAS, TMEM259, LRRC56, MIR202HG, MIR202, SCRT1, C11orf68, PRKCZ-AS1, BCR, SHMT2, COXFA4L2, PRR36, DRAP1, SLC4A2, HRC, MIR142, HNRNPF, CYB5D1,
DNASE1L1, SKI, THOC6, ZFPM1, ARMC5, TGFB1I1, HOXC-AS3, TGFBR3L, HCFC1R1, ZFP36L1, NPDC1, HOXD12, HOXC10, MALAT1, SNORD3J, H3C6, HMX3, MIR1469, CDC37, CFD, UAP1L1, H4C5, COASY, HSP90AB1, EFNA4,
HOXD11, ZNF213, ABCA7, C10orf95, PDE4A, RN7SL215P, RNU7-1, SNORA48, IQCN, CDC34, EIF4A1, C12orf57, FASTK, KREMEN2, TBL3, CHMP2A, SNORD10, OPLAH, MIR3132, RASSF7, PTPN6, EMD, SNORA67, INTS11, CREB3L4,
CPTP, LMNTD2, H2BC7, TRIM28, TMUB1, H2AC7, CD68, NAGLU, SNAPC2, TSPOAP1, EPHA2, ARHGDIA, DAZAP1, COX6B2, PLCB3, RN7SL525P, RNU6-236P, SLC39A1, HOXD10, RNU6-9, MIR6807, OGFR, HMGA1, MED16, UFSP1,
LINC00677, H3C4, MAF1, MIR4505, H2AX, UBE2M, MIR1915HG, RAB36, MZF1-AS1, VEGFB, MIR6737, CEND1, GARIN5B, PFN1, OGFR-AS1, ANKMY1, RSPH14, ALDH3B1, HMX2, TUBB, HOXD13, LINC01342, RNPEPL1, IL11, OVCA2,
TNFAIP2, MIR4647, NDUFS8, RNF223, IDUA, ENO3, MIR1915, DGKQ, SERPINE1, AGAP3, MAN1B1-DT, C2CD2L, MAN1B1, CTDSP1, RNF151, EXOC3L4, HOXC8, MPDU1, LRRC24, NR2F2-AS1, DGAT1, MIR5189, MDC1, SHKBP1, LINC01305,
KCNQ1-AS1, SLC35B2, ERF, FDX2, SNORA78, SNHG9, MAFK, VENTX, RPS2, MVP, NELFB, TONSL-AS1, TUBB4B, SFXN3, TNFRSF14, PDZD7, DNAJC4, BCL6B, ELANE, MAST1, TRIM47, ARL16, TRPM4, TAS1R3, LINC01971,
MRPL4, DDA1, MIR6835, ARHGAP45, TNNT1, HGS, MIR497HG, BSG, TMEM190, FLNA, MIR210, MIR210HG, STPG3-AS1, TBC1D17, C1orf159, MIR3189, ABHD8, GRIN1, ZBTB45, DLL4, ZNF48, H1-3, UNC93B1, PTBP1, ISG20L2,
CRTC2, IFITM1, METTL25B, MIR7113, NR1D1, GRIN3B, MIR497, NR2F2, NOTUM, TNFRSF14-AS1, B4GALNT4, MIR195, AURKB, NACC2, SNORA64, MRFAP1L1, CIC, TSPOAP1-AS1, ASIC3, RGS14, SPAG7, PNKP, RASSF1-AS1, MLX, AKT1S1,
SNORA10, RTBDN, MIR26B, NR2F6, STPG3, WDR97, PLP2, MIR6726, CIMIP2A, MIR4691, MIR6786, PYGO2, C8orf82, PTOV1-AS2, RASSF1, ZNRD2-DT, ZNRD2, MADCAM1, ZMYND10-AS1, BLOC1S4, MOGS, PCGF2, CTXN1, MRPL12, PTCH1,
MIR185, MIR6893, NHERF2, SHARPIN, DUSP28, BACC1, FAM89B, GSK3A, LTBP3, TRPT1, LINC00554, DPAGT1, OCEL1, NFATC1, UNC45A, CSNK1D, RASIP1, MRPL24, PRTN3, NUDT22, P4HB, SATB2-AS1, MYL11, ACHE, TMEM105,
LINC01623, SENP3-EIF4A1, PPP1R35, SRRT, HOTAIR, SLC34A3, NFKB2, MIR6864, ZNF865, C1QTNF5, GMPPA, TBC1D10B, MFRP, MIR4749, SPATA2L, MAGIX, ADAM15, SOX12, SLC52A2, NDUFB10, MIR6865, SENP3, ATG9B, H4C4, MIR3621,
RNASEK-C17orf49, ZMYND10, COL9A3, RNASEK, GZMM, ALOX12-AS1, CATSPERQ, ABHD15, MGAT4B, AP4M1, MIR4745, MCM7, CENPB, CDC25B, NXPH4, SQSTM1, HMBS, IZUMO1, MIR6808, PTX4, JTB, SLC5A2, GRINA, PTOV1-AS1, TBC1D24,
EHBP1L1, IFITM2, RAC3, TELO2, LRRC26, B3GNT9, TMEM238, NME4, HCN2, PHRF1, CRABP2, HSPA1A, HES5, TUSC2, HOXC11, PAUPAR, SNORD96A, EIF5A, EFNA1, HSPA1L, PTOV1, MIR6846, ZNF34, SRXN1, BEST2,
NFKBIE, MIR106B, BUB3, MIR93, CNPY4, H4C6, MIR25, TAF6, RNF224, IER3-AS1, NEAT1, FLOT1, RNF26, PRR7-AS1, ZCWPW1, RPL3L, MIR1181, FTL, NTN3, PGAP6, HDDC3, CYB561D2, MBLAC1, KMT5C, NACC1,
AGPAT2, PFN3, MEPCE, GAMT, HOXD9, CYSRT1, PPP1R9B, MIR126, RPL28, NPRL2, COPS6, CFL1, ABCB8, SEPTIN1, DNAJB8, TRMT112, PRDX5, SNORD95, TRMT1, PRR7, PAX6, IER3, SLC38A2, MRPL34, RN7SL395P,
ADAM8, MIR6850, EGFL7, TEX19, GFUS, IL40, DCST1-AS1, RPL8, HOXC4, CENPX, TP53I13, EVX2, MAN2A2, H2BC12, SOX15, MOSPD3, ANXA2R, NRSN2, H2AC12, WDR18, MIR6088, VPS9D1-AS1, LRRC45, ATN1, ID3,
RNF208, MIR3143, GRK6, LINC01816, JSRP1, TMEM184A, PCOLCE-AS1, RIN1, MIR200B, ESRRA, OAZ1, OXLD1, AZU1, DCXR, PANX2, UTF1, WNT1, NRSN2-AS1, MIR6875, YBX2, GATD1, MIR200A, RN7SKP249, TCIRG1, TCEA2,
SEMA3B-AS1, SEMA3B, PTGDS, CCDC137, SPEF1, SOX18, SLC25A10, ZNF251, TMEM210, HYAL2, PLPPR3, MIR429, PPM1F, H4C9, FUT7, LCNL1, TMC6, OR2V2, TRIP6, LMAN2, PSMB3, SLC25A11, FIZ1, MNT, ZNF503,
IFITM5, GPS2, GPR137, CBFA2T3, RPL18, ATF4, MIR1199, RNF167, BRMS1, ZNF517, SMIM29, MIR3187, ZNF503-AS2, ONECUT3, DBN1, MIR9-3, DECR2, GNB2, TNFSF13, PCOLCE, MIR612, MATCAP1, SPHK2, MISP3, WBP2,
MIR9-3HG, DPH1, HSPA1B, LINC00885, REX1BD, DPP7, IRF2BP1, S100P, SLC68A1, SMAD7, NAA80, LINC02086, HYAL3, LYL1, LINC02692, MIR6872, MRPL28, MKNK2, FBXL6, DVL1, LSM2, HEXIM1, FLT3LG, HAND2-AS1, SERPINH1,
LINC00659, TMC8, B4GAT1, ZNF843, RNF126, HSPG2, RNU6-940P, ABCA2, RNU6-1238P, PANK4, PEAK3, PRCC, MZF1, SERTAD1, TTLL10, MIR4292, H4C2, LZTS2, UBC, INHA, HAND2, LINC01836, FUT1, MIR5188, MIR6813,
MIR5787, ZNF3, ECHS1, INAFM1, THBS3, MTX1, FGF21, TMEM151B, LINC02481, CATSPERZ, IFRD2, MIR33B, GBA1, LINC02908, NR4A2, MIR6777, MPND, TRIB3, STAP2, PAOX, MIR6848, KMT2B, TMEM115, DDX39A, LSM4,
H3C2, WBP1, POLRMT, ZNF692, PHPT1, MIR3944, ZNF524, GIGYF1, VPS28, SCYL1, PLEKHH3, ZNF512B, MIR6805, LCN15, COL18A1, DNAJB8-AS1, JAG2, SLC50A1, MED29, H2AC11, LINC02166, MIR6768, TEX22, PAF1, SREBF1,
TFAP4, NES, CRIP1, SUPT4H1, GNAI2, H4C7, NQO2, LINC01011, POLR2E, DYNLT4, MIR200CHG, H2BC11, RACK1, CAPN10-DT, FGF22, CAPN10, SLC16A13, HOXD8, PAXX, PIM3, TEDC1, RGS19, SATB2, H2AC4, CENPA,
SLC35F6, PKN1, LINC01391, CLCF1, ZNF276, OPRL1, MIR4750, MIR4674, NALT1, BICDL2, SEMA4C, LAGE3, DENND4B, AJM1, F12, BTBD19, MIR200C, NOTCH1, GAPDH, CEBPB, SLC29A1, RAB3A, VPS9D1, PPP1R13L, RASGRP2,
POLR1G, LINC00324, MAMDC4, FNDC10, MAFA-AS1, PSMG3-AS1, LSMEM2, LINC01451, RN7SL353P, BAX, MUS81, OBSL1, CDCA3, LINC01311, USP5, USHBP1, ICMT-DT, MIR6821, ICMT, NUDT14, GDF15, SGCA, RENBP, HYAL1, SH2D6,
WNT10B, PIGQ, NHLRC4, MCAM, CAPG, PLK3, MIR141, CEBPB-AS1, FOXD3, LAMA5, TNFRSF13C, PCGF3, RNH1, ATP6AP1, HNRNPL, ANKLE1, USE1, ZNF205, H4C1, FOXD3-AS1, UBL4A, MPV17L2, H3C11, KIF22, SCRT2,
CLCN7, KCNC3, ZNF775, H1-5, MDC1-AS1, EME2, MRPS34, NUBP2, MSLN, LINC01273, RPS19BP1, H4C13, HES3, STAC3, PDE6G, MIR1229, GSC2, TBC1D10C, H3C7, MIR4648, UCKL1, TEDC2, LINC01730, CALML6, FUOM,
MIR23A, PSMG3, PTPN18, CD248, C19orf67, MSL1, MIR27A, PRR35, TUBB3, NDOR1, TMEM203, MIR24-2, FN3KRP, FOSB, PGGHG, RTN4RL1, MIR22HG, SLC27A5, PRR19, MT-CO1, MT-TY, MT-TC, MT-TN, MT-TA, MT-TW,
TFR2, MT-TS1, MT-TD, MT-CO2, MT-TK, MT-ATP8, MT-ATP6, PSMC3IP, MT-ND2, MT-TM, MT-TQ, MT-CO3, PHF13, MT-TI, NR1H2, NME3, MT-TG, SOCS3, FOXL2, MIR378I, MT-ND3, H2AC16, CYB561, NUDT8, H3C1,
MT-TR, DEAF1, EPOP, FOXL2NB, MT-ND4L, DDN-AS1, TPRN, WDR81, MT-ND4, NFIC, MIR6068, H2BC9, MT-ND1, MT-TL1, TRIM65, BMI1, PRICKLE3, ATG16L2, RNU6-866P, BAD, LINGO3, ZNF771, GBX2, RN7SL262P, SERPINB6,
FTH1, NANOS3, TTLL10-AS1, COL18A1-AS2, PPDPF, IGFLR1, KHK, MT-TH, MT-TS2, TMEM80, BABAM1, MT-TL2, MIEF1, GPX4, RPL13A, MT-ND5, CACNB1, IER5L, BAHD1, HCG14, SLC9A3-AS1, KLHL21, DDN, SNHG32, THAP7-AS1,
ANO8, GNB3, INO80B-WBP1, DIPK1B, MSRB1, MT-RNR2, GTPBP3, THAP7, INO80B, EDF1, PAFAH1B3, MT-TV, DCST1, DCST2, LZTR1, CNTNAP1, RHPN1, FLYWCH2, RGL2, MYMX, CLIC3, DPM3, SAMD1, EPS8L2, SNORD32A,
RHPN1-AS1, ENO2, MIR6855, FSTL3, MICALL2, MIB2, PSD2-AS1, KCNK4, ZNF7, RAB40C, LKAAEAR1, RPL19, SNORD33, CMBL, ATP6V0C, MAP3K6, ZBTB32, ZCCHC3, HSPB1, SNORD34, SLC2A4, SNORD48, ANKRD39, PBXIP1, SACK1E,
SMIM1, SNORD35A, SWSAP1, HINFP, ANKRD23, NAA10, GLIS2, NTMT1, PLCD3, MT-RNR1, GDI1, LINC00887, ARHGAP4, INTS1, MIR22, ACTL6B, DNMT1, S1PR2, MT-TF, MIR4754, TMEM91, TMEM52, RAI1, PSENEN, RPS5,
ESS2, SLC10A3, SIX5, MRPL43, LIF, TSKU, ZNF526, RNU6-170P, ENTREP3, MYPOP, TGFB1, UCKL1-AS1, DEDD2, PLPPR2, TWNK, NDUFV1, VMA22, METRNL, NFIX, NDUFV1-DT, U2AF1L4, LFNG, CORO6, IMP4, HS3ST3B1,
ZNF778, TAPBP, ZNF469, ZNF672, FBXL14, SYNGAP1, MAMSTR, CXXC5-AS1, LAMTOR4, ACBD4, ADAMTSL5, SLC11A1, SAMD10, MIR4322, PRX, RAB13, CCDC88B, CUTA, RNF225, TNRC18, MGRN1, MT-ND6, MED15, ZNF487, KLHL22,
ZFP36L2, RPS21, CENPM, SNORA57, MT-TE, MT-CYB, ID1, NRXN2, DM1-AS, CSKMT, EML2, H1-1, CCR10, RPS11, MOGAT3, LIF-AS1, C11orf98, PCBP1-AS1, UQCC3, SLC25A1, RNU6-927P, CHMP6, FAM50A, SNHG16, UBALD1,
ARMC7, RPS16, MXRA8, TMEM150B, PRAP1, SPSB3, TLE3, CLIC1, SNORD1C, EMILIN1, GET3, MSH5, LINC02560, MSH5-SAPCD1, ZBTB35, SUPT5H, HHEX, ESPN, COMMD3-BMI1, HES2, LBHD1, LINC01126, GPS1, ADISSP, CDK10,
ZFP41, LRRC27, ZNF837, ZNF584, REPIN1, STK32C, SNORD35B, SCNN1D, ABHD15-AS1, IGFALS, LBHD2, ERCC1, SNHG7, UBE2S, BAIAP2-DT, B4GALT2, TRIR, FN3K, FOS, SNORD1B, MIR7155, RCOR2, EML2-AS1, ID2, SNORA17A,
SNORD1A, RFNG, PTP4A2, LINC00466, TNPO2, PKP3, COMMD3, RN7SL836P, ID2-AS1, BAIAP2, PLXNA3, SMPD5, C6orf47, DDAH2, CSNK2B, MIR3193, SNORD52, MT-TT, ZBTB22, GRN, MIR6794, PRPF6, DLEU2, MT-TP, LTBR,
REEP4, EPN1, TPI1, NPHS1, PSMG4, SCARNA12, CYGB, ATP6V0B, SELENOV, LCN12, TUBB2B, H3C12, ZMYND19, H2AC17, ZNF653, SCAMP3, DLGAP1-AS2, GADD45GIP1, SIGMAR1, MIR4252, MXI1, MYO1C, VARS1, HLA-DMA, SERTAD3,
MIR6753, HOXD3, GALT, H2BC17, P3H3, MIR7974, TUBB6, ANAPC2, TFAP2A-AS1, SSNA1, GPANK1, MIR6858, LIN37, SPACDR, APLP1, TUBGCP6, BRD2, MBD3, DLX2, CXXC5, AIP, DLX2-DT, MIR92B, HR, P2RX6,
NCOR2, RAD23A, FOSL2, MRPS2, NAPSA, C6orf47-AS1, LHX3, HPCAL1, STARD10, CDHR2, CCDC24, HOXD-AS2, LTC4S, NEURL4, PRDM12, ZBTB42, SHISA8, ARAP1, EXOC3L1, QTGAL, UBTF, DAND5, GIPC3, MIR330, RPL22,
SCNN1A, WT1-AS, YPEL1, WT1

Transcription factor: E2F6 (E2F transcription factor 6)
